MAP kinase kinase kinase activity
Caenorhabditis elegans, Gene Ontology annotations

Catalysis of the phosphorylation and activation of a MAP kinase kinase; each MAP kinase kinase can be phosphorylated by any of several MAP kinase kinase kinases.

Identifier: GO:0004709
Synonyms: MAPK/ERK kinase kinase activity; MEKK activity
Parent terms: is a protein serine/threonine kinase activity
Aspect: molecular function
Evidence codes: IBA biological aspect of ancestor; IDA direct assay; IEA electronic annotation; IMP mutant phenotype

Genes annotated directly (6):
- dlk-1 (Mitogen-activated protein kinase kinase kinase dlk-1): enables, IEA
- mom-4 (Mitogen-activated protein kinase kinase kinase mom-4): enables, IDA PMID:14960582; IEA
- lin-45 (Raf homolog serine/threonine-protein kinase): enables, IBA
- zak-1 (Mitogen-activated protein kinase kinase kinase zak-1): enables, IMP PMID:32289254; IEA
- nsy-1 (Mitogen-activated protein kinase kinase kinase nsy-1;mitogen-activated protein kinase kinase kinase): enables, IDA PMID:11751572; IDA (has input sek-1) PMID:11751572; IEA
- mlk-1 (Mitogen-activated protein kinase kinase kinase mlk-1): enables, IEA
